Organism: Mus musculus
Source: MSigDB 2026.2.Mm, BioCarta pathways

Members (23):
- Carm1 (coactivator-associated arginine methyltransferase 1)
- Egfr (epidermal growth factor receptor)
- Ep300 (E1A binding protein p300)
- Erbb2 (erb-b2 receptor tyrosine kinase 2)
- Erbb3 (erb-b2 receptor tyrosine kinase 3)
- Erbb4 (erb-b2 receptor tyrosine kinase 4)
- Esr1 (estrogen receptor 1 (alpha))
- Grb2 (growth factor receptor bound protein 2)
- Grip1 (glutamate receptor interacting protein 1)
- Hras (Hras proto-oncogene, GTPase)
- Il6 (interleukin 6)
- Il6ra (interleukin 6 receptor, alpha)
- Il6st (interleukin 6 signal transducer)
- Map2k1 (mitogen-activated protein kinase kinase 1)
- Mapk1 (mitogen-activated protein kinase 1)
- Mapk3 (mitogen-activated protein kinase 3)
- Pik3ca (phosphatidylinositol-4,5-bisphosphate 3-kinase catalytic subunit alpha)
- Pik3cg (phosphatidylinositol-4,5-bisphosphate 3-kinase catalytic subunit gamma)
- Pik3r1 (phosphoinositide-3-kinase regulatory subunit 1)
- Raf1 (Raf1 proto-oncogene, serine/threonine kinase)
- Shc1 (src homology 2 domain-containing transforming protein C1)
- Sos1 (SOS Ras/Rac guanine nucleotide exchange factor 1)
- Stat3 (signal transducer and activator of transcription 3)

Gene set: BIOCARTA_HER2_PATHWAY
Role of ERBB2 in Signal Transduction and Oncology. Her2 or ERBB2 belongs to a class of proteins having high homology with epidermal growth factor receptor (EGFR or ERBB1). It encodes a protein with the molecular weight of 185 KDa. Unlike other members of EGFR family, no ligand for Her2 has been found and it usually associates with members of ERBB1 family to form functional heterodimers. It has been shown that it can form dimers with ERBB (EGFR), ERBB3 and ERBB4 as well as gp130 subunits of IL-6 receptor. In at least some cell types, the association between gp130 and HRBB2 is essential for HRBB2-ERBB3 phosphorylation and subsequent MAP kinase signaling. Although ERBB1 can form homodimers, the signaling for ERBB1 is usually transient and the receptor undergoes internalization after ligand binding and activation. EGFR-HER2 complex increases the signaling capacity of EGFR by increasing the ligand affinity as well as the recycling of the heterodimer. Of all the ERBB heterodimers, ERBB2-ERBB3 heterodimers perhaps elicit the strongest signal. Removing ERBB3 from the cell has a drastic effect on ERBB2 mediated signaling and downstream effectors. The clinical importance of HER2 cannot be overstated. In addition, monoclonal antibody (Herceptin) against this receptor has been shown to be an effective treatment of breast cancer patients who have a high level of HER2 over expression.
